Organism: Mus musculus
Source: miRecords validated targets

Validated targets (2):
- Podxl (podocalyxin-like): PMID 21383689
- Sirt1 (sirtuin 1): PMID 22079324

microRNA: mmu-miR-199a
